Organism: Homo sapiens
Source: Enrichr library Rummagene signatures
Set type: gene sets mined from supplementary tables of open-access papers
Resource: https://rummagene.com/

Labelled down (71):
- ACTB (actin beta)
- AGO2 (argonaute RISC catalytic component 2)
- AKAP17A (A-kinase anchoring protein 17A)
- AKAP17BP (A-kinase anchoring protein 17B, pseudogene)
- AKT1 (AKT serine/threonine kinase 1)
- ANKRD28 (ankyrin repeat domain 28)
- ARHGAP1 (Rho GTPase activating protein 1)
- ARPP19 (cAMP regulated phosphoprotein 19)
- ATP2A2 (ATPase sarcoplasmic/endoplasmic reticulum Ca2+ transporting 2)
- ATXN1 (ataxin 1)
- B4GALT1 (beta-1,4-galactosyltransferase 1)
- BCL2L11 (BCL2 like 11)
- BIRC8 (baculoviral IAP repeat containing 8)
- BTG1 (BTG anti-proliferation factor 1)
- CALM1 (calmodulin 1)
- CCND1 (cyclin D1)
- CDK9 (cyclin dependent kinase 9)
- CEP43 (centrosomal protein 43)
- COX15 (cytochrome c oxidase assembly factor COX15)
- CRIPT (CXXC repeat containing interactor of PDZ3 domain)
- CSNK2A1 (casein kinase 2 alpha 1)
- CSNK2A3 (casein kinase 2 alpha 3)
- DDX3X (DEAD-box helicase 3 X-linked)
- DEK (DEK proto-oncogene)
- DPY19L3 (dpy-19 like C-mannosyltransferase 3)
- ENPP5 (ectonucleotide pyrophosphatase/phosphodiesterase family member 5)
- ENTPD5 (ectonucleoside triphosphate diphosphohydrolase 5)
- EOGT (EGF domain specific O-linked N-acetylglucosamine transferase)
- ESR1 (estrogen receptor 1)
- ESYT1 (extended synaptotagmin 1)
- GATAD2B (GATA zinc finger domain containing 2B)
- GRB10 (growth factor receptor bound protein 10)
- HNRNPF (heterogeneous nuclear ribonucleoprotein F)
- HNRNPU (heterogeneous nuclear ribonucleoprotein U)
- IGF1R (insulin like growth factor 1 receptor)
- IKZF2 (IKAROS family zinc finger 2)
- LCOR (ligand dependent nuclear receptor corepressor)
- LDLR (low density lipoprotein receptor)
- MAT2A (methionine adenosyltransferase 2A)
- MBNL1 (muscleblind like splicing regulator 1)
- MTX3 (metaxin 3)
- NACC2 (NACC family member 2)
- NUFIP2 (nuclear FMR1 interacting protein 2)
- OCIAD1 (OCIA domain containing 1)
- OCRL (OCRL inositol polyphosphate-5-phosphatase)
- OTUD4 (OTU deubiquitinase 4)
- P4HA1 (prolyl 4-hydroxylase subunit alpha 1)
- PAFAH1B2 (platelet activating factor acetylhydrolase 1b catalytic subunit 2)
- PDE4D (phosphodiesterase 4D)
- PGPEP1 (pyroglutamyl-peptidase I)
- PLK1 (polo like kinase 1)
- PPP1R10 (protein phosphatase 1 regulatory subunit 10)
- PTCD2 (pentatricopeptide repeat domain 2)
- RAB1A (RAB1A, member RAS oncogene family)
- RGS6 (regulator of G protein signaling 6)
- RHOA (ras homolog family member A)
- RIF1 (replication timing regulatory factor 1)
- RNF11 (ring finger protein 11)
- SET (SET nuclear proto-oncogene)
- SETSIP (SET like protein)
- SF3A1 (splicing factor 3a subunit 1)
- SLC7A11 (solute carrier family 7 member 11)
- SMAD5 (SMAD family member 5)
- SOX4 (SRY-box transcription factor 4)
- STAT1 (signal transducer and activator of transcription 1)
- TP53 (tumor protein p53)
- UHMK1 (U2AF homology motif kinase 1)
- WNK1 (WNK lysine deficient protein kinase 1)
- XIAP (X-linked inhibitor of apoptosis)
- YAP1 (Yes1 associated transcriptional regulator)
- ZFP91 (ZFP91 zinc finger protein, atypical E3 ubiquitin ligase)

Gene list: PMC10322668-Table 7.xlsx-miRNet Node Table DOWN miRNAs-Unnamed 1
Study: PMC10322668
